Organism: Homo sapiens
Source: miEAA, NPInter precursor

microRNAs (1):
hsa-mir-216b

microRNA set: NONHSAG028566
